microRNA set: GO0002052 positive regulation of neuroblast proliferation
Species: Rattus norvegicus
Database: miEAA, miRWalk GO mature

microRNAs (1):
rno-miR-34a-5p
